# PMC10311035__F2

Organism: Homo sapiens
Source: Harmonizome dataset PFOCR Pathway Figure Associations 2024
Set type: pathway
Association: protein-pathway associations extracted from figures in published literature
Measurement: association by literature curation

Wnt signaling: Essential roles in osteoblast differentiation, bone metabolism and therapeutic implications for bone and skeletal disorders (Pathway Figure Optical Character Recognition, )

Genes (18):
- APC (APC regulator of Wnt signaling pathway)
- CDH1 (cadherin 1)
- CTNNB1 (catenin beta 1)
- DKK1 (dickkopf Wnt signaling pathway inhibitor 1)
- DLL1 (delta like canonical Notch ligand 1)
- DLL3 (delta like canonical Notch ligand 3)
- DLL4 (delta like canonical Notch ligand 4)
- LATS1 (large tumor suppressor kinase 1)
- LATS2 (large tumor suppressor kinase 2)
- MST1 (macrophage stimulating 1)
- NF2 (NF2, moesin-ezrin-radixin like (MERLIN) tumor suppressor)
- SFRP1 (secreted frizzled related protein 1)
- SMAD1 (SMAD family member 1)
- SMAD4 (SMAD family member 4)
- SMAD5 (SMAD family member 5)
- SMO (smoothened, frizzled class receptor)
- SOST (sclerostin)
- SUFU (SUFU negative regulator of hedgehog signaling)

Study: PMC10311035
Link: https://pfocr.wikipathways.org/figures/PMC10311035__F2.html
